# MP_ABSENT_MULLERIAN_DUCTS

Organism: Mus musculus
Source: MSigDB 2026.2.Mm, Mammalian Phenotype Ontology

absence of the transient embryonic drainage tubes of the embryonic kidney (mesonephric tubules) that empty into the cloaca and in the female develop into the oviducts, uterus, and vagina

Members (5):
- H13 (histocompatibility 13)
- Morc2a (microrchidia 2A)
- Emx2 (empty spiracles homeobox 2)
- Wnt4 (WNT family member 4)
- Greb1l (growth regulation by estrogen in breast cancer-like)

Exact source: MP:0006425
